Organism: Homo sapiens
Source: Harmonizome dataset GO Molecular Function Annotations 2015
Set type: molecular function

Genes (551):
ABRA, ABT1, ACTL6A, ACTL6B, ACTN1, ACTN2, ACTN4, AEBP1, AEBP2, AHRR, AIP, AJUBA, ALX1, ANKAR, ANKRA2, ANKRD1, APEX1, ARHGAP35, ARID1A, ARID1B, ARID5B, ARL2BP, ARNT, ASCL1, ASXL1,
ATF2, ATF3, ATF4, ATF5, ATF6, ATF7IP, ATN1, ATXN7L3, BASP1, BATF3, BCL10, BCL11A, BCL9L, BCOR, BEND6, BHLHE40, BHLHE41, BIRC2, BMAL1, BRCA1, BRD7, BRDT, BTG1, C1D, C1QBP,
CALCOCO1, CARM1, CASP8AP2, CBFA2T2, CBFA2T3, CBFB, CBX4, CCAR1, CCDC62, CCND1, CCNE1, CD3D, CDK7, CDX2, CDYL, CEBPA, CIITA, CIRSR, CITED1, CITED2, CITED4, CLOCK, CNOT2, COPS2, COPS5,
CREB1, CREBBP, CREG1, CRY1, CRY2, CRYM, CTBP1, CTBP2, CTCF, CTNNB1, DAXX, DCAF6, DCC, DDIT3, DDX1, DDX17, DDX5, DDX54, DMAP1, DNMT3B, DR1, DRAP1, DTX1, DYRK1B, E2F6,
E2F7, E2F8, E4F1, ECD, EDF1, EID1, ELANE, ELF3, ELK3, ELK4, ENO1, ENY2, EOMES, EP300, ERF, ESR2, ESRRB, FEV, FGF2, FHL2, FHL5, FOXH1, FOXO1, FOXP3, FUS,
GABPA, GATA3, GATA4, GLMP, GMEB1, GMEB2, GMNN, GPS2, GRIP1, GTF2A1, GTF2A1L, GTF2A2, GTF2F1, HAND1, HAND2, HCFC1, HCFC2, HDAC1, HDAC3, HDAC4, HDAC5, HDAC7, HDAC9, HDGF, HELZ2,
HES6, HEYL, HIF1A, HINFP, HIPK2, HIRA, HMGA1, HMGA2, HOMEZ, HOXC6, HR, HSBP1, HSF2, HSF4, HTATIP2, ID3, ID4, IL31RA, ING4, IRF3, ISL1, JADE1, JAZF1, JMY, JUN,
JUNB, JUND, JUP, KAT2A, KAT2B, KAT5, KAT6A, KCNIP3, KCTD1, KDM1A, KDM5A, KDM5B, KLF12, KLF4, KLF7, KMT2E, KMT5A, LDB1, LDB2, LHX1, LHX2, LHX3, LHX9, LIF, LIMD1,
LMCD1, LMO2, LOXL2, LPIN1, LPIN2, LPIN3, LPXN, MAGED1, MAK, MAML1, MAML2, MAML3, MAMSTR, MAP3K10, MAX, MBD1, MCIDAS, MECP2, MED1, MED10, MED11, MED12, MED12L, MED13, MED13L,
MED14, MED15, MED16, MED17, MED18, MED19, MED20, MED21, MED22, MED23, MED24, MED26, MED27, MED30, MED31, MED4, MED6, MED7, MED8, MED9, MEF2A, MEIS2, MIXL1, MLIP, MMS19,
MNT, MRTFA, MRTFB, MSC, MSX2, MTA1, MTA2, MTDH, MTF1, MUC1, MXD1, MXD4, MXI1, MYBBP1A, MYCBP, MYOCD, MYOD1, MYSM1, N4BP2L2, NAB2, NACC2, NANOG, NCOA1, NCOA2, NCOA3,
NCOA4, NCOA6, NCOA7, NCOR1, NCOR2, NEUROD1, NEUROD2, NEUROG1, NEUROG3, NFATC4, NFE2, NFE2L1, NFE2L3, NFIL3, NFKB2, NFKBIB, NFKBIZ, NFYC, NKX2-2, NKX2-5, NMI, NOC2L, NOTCH1, NOTCH2, NPAT,
NPM1, NR0B1, NR0B2, NR1D1, NR1H2, NR1H3, NR1H4, NR1I2, NR1I3, NR2C2, NR2F1, NR2F2, NR3C1, NR5A1, NRG1, NRIP1, NSD1, OLIG3, PARK7, PAWR, PBXIP1, PCBD1, PDLIM1, PER1, PER2,
PEX14, PFDN5, PHF12, PHF2, PIAS1, PIAS2, PIR, PITX1, PITX2, PKN1, PLRG1, POU1F1, POU2AF1, POU3F1, POU3F2, PPARA, PPARD, PPARG, PPARGC1A, PPARGC1B, PPP1R13L, PPRC1, PQBP1, PRDM16, PRDM8,
PRKCB, PRMT2, PRMT5, PROX1, PRPF6, PRRX1, PSMC3, PSMC3IP, PSMC5, PSMD9, PTPN14, PUS1, RAD54L2, RAN, RAP2C, RARA, RB1, RBBP8, RBFOX2, RBPMS, RCOR2, RELB, RFXANK, RFXAP, RIOX2,
RIPK3, RLIM, RNF14, RNF20, RNF4, RUNX1T1, RXRA, RXRB, RYBP, SAP130, SAP18, SAP30, SCAI, SCAND1, SERTAD2, SETD3, SF1, SFMBT1, SIAH2, SIN3A, SIN3B, SIRT1, SIX3, SKI, SKOR1,
SKOR2, SLC26A3, SLC30A9, SMAD4, SMARCA2, SMARCA4, SMARCB1, SMARCC1, SMARCC2, SMARCD1, SMARCD2, SMARCD3, SMARCE1, SMYD1, SND1, SNW1, SOX10, SOX11, SOX12, SOX17, SOX3, SOX4, SP100, SP4, SPEN,
SRA1, SRCAP, SRF, SRSF2, SS18, SSX1, SUB1, SUFU, SUPT20H, SUPT20HL2, SUPT3H, SUPT7L, TADA1, TADA2A, TADA3, TAF1, TAF10, TAF11, TAF13, TAF1B, TAF4, TAF5L, TAF6L, TAF7, TAF7L,
TAF9, TAF9B, TBL1X, TBL1XR1, TBL1Y, TBPL1, TBX15, TBX18, TBX20, TBX6, TBXT, TCERG1, TCF20, TCF3, TCF4, TCP10L, TDG, TDP2, TDRD3, TFAP2A, TFAP2B, TFAP4, TFB2M, TFCP2L1, TFDP1,
TFDP2, TFEC, TGFB1I1, TGIF1, THRAP3, THRB, TLE1, TLE2, TLE4, TLE5, TMF1, TOB1, TONSL, TP53BP1, TP63, TRERF1, TRIB3, TRIM22, TRIM24, TRIM28, TRIM32, TRIP11, TRIP13, TRIP4, TRRAP,
TSG101, TWIST2, UBE2L3, UBE3A, UBP1, URI1, USP16, USP21, USP22, UTF1, UXT, VGLL1, VGLL2, WBP2, WDR77, WNT3A, WNT4, WTIP, WWC1, WWOX, WWTR1, YAF2, YAP1, YBX3, YWHAB,
YY1, ZBTB32, ZCCHC12, ZEB1, ZFPM2, ZFX, ZHX1, ZHX2, ZHX3, ZMIZ2, ZMYND11, ZMYND8, ZNF136, ZNF212, ZNF274, ZNF281, ZNF366, ZNF593, ZNF662, ZNF667, ZNF671, ZNF710, ZNF763, ZNF85, ZNF865,
ZSCAN1

Gene list: transcription factor binding transcription factor activity
Interacting selectively and non-covalently with a specific transcription factor, which may be a single protein or a complex, in order to modulate transcription. A protein binding transcription factor may or may not also interact with the template nucleic acid (either DNA or RNA) as well. (Gene Ontology, GO_0000989)
Link: http://amigo.geneontology.org/amigo/term/GO:0000989
